GO term: regulation of anatomical structure size
Species: Caenorhabditis elegans
Database: Gene Ontology annotations
Description: Any process that modulates the size of an anatomical structure.
Identifier: GO:0090066
Parent terms: is a regulation of biological quality
Child terms with annotated genes: regulation of cellular component size (89); regulation of tube size (9)
Aspect: biological process
Evidence codes: IEA electronic annotation

Genes annotated directly (1):
- sma-3 (Dwarfin sma-3): involved in, IEA

Further genes annotated to more specific terms (95):
add-1, adt-2, aqp-10, aqp-11, aqp-9, arx-7, bec-1, C46H11.3, C56G2.15, cap-1, cap-2, cas-1, cas-2, cebp-1, ced-4, ceh-17, clec-38, crml-1, cul-1, cyk-3, daam-1, daf-11, dbl-1, dbn-1, dlk-1,
efa-6, ets-4, exc-1, exc-4, exc-6, exc-7, exc-9, F53E2.2, F54F2.7, fli-1, fsn-1, gex-2, glo-4, gsnl-1, ham-1, hlh-3, ima-3, kin-20, let-4, let-607, let-653, let-756, lev-11, mak-2, mek-1,
mig-32, mkk-4, mlk-1, mtpn-1, npp-5, pmk-3, png-1, ppm-2, prx-11, R07G3.8, rga-5, rig-6, rpm-1, sad-1, slt-1, sma-1, sma-4, spe-10, swan-1, T10D4.6, tax-2, tax-4, tfg-1, tmd-2, ttx-3,
twf-2, unc-104, unc-119, unc-40, unc-5, unc-51, unc-53, unc-69, unc-76, unc-78, unc-94, vab-19, vha-19, vhp-1, viln-1, vps-34, wnk-1, wsp-1, Y57G11C.1147, zag-1
